RIN1 (Homo sapiens): relations recorded in MSigDB transcription factor motif sets

RIN1 has its expression controlled by BACH1; BACH2; CBFA2T2; CBFA2T3; CEBPD; ETS1; ETS2; ETV4; ETV7; GABPA; GABPB2; JUN; LMO2; MTF1; MYB; MYOD1; NFE2; PITX2; PPARA; REPIN1; RUNX1; RUNX2; TCF12; TCF3; TFAP4.
RIN1 has its expression controlled by TP53; UBP1; ZIC2.